Abnormal Reproductive System Development MP:0003936
Mus musculus, Enrichr library MGI Mammalian Phenotype Level 4 2024

Set type: genes associated with a phenotype
Resource: http://www.informatics.jax.org/

Genes (10):
- Lhfpl2 (lipoma HMGIC fusion partner-like 2)
- Dmrt3 (doublesex and mab-3 related transcription factor 3)
- Wnt4 (WNT family member 4)
- Kif7 (kinesin family member 7)
- Cyp26a1 (cytochrome P450, family 26, subfamily a, polypeptide 1)
- Ggt1 (gamma-glutamyltransferase 1)
- Rdh10 (retinol dehydrogenase 10 (all-trans))
- Insl3 (insulin-like 3)
- Scrib (scribbled planar cell polarity)
- Foxp3 (forkhead box P3)
